Disease: microlissencephaly
Species: Saccharomyces cerevisiae S288C
Database: Alliance of Genome Resources disease annotations
Description: A lissencephaly characterized by lissencephaly in combination with severe congenital microcephaly.
Identifier: DOID:0112234
Synonyms: microlissencephalies
Parent terms: is a lissencephaly
Evidence codes: IMP mutant phenotype; ISS sequence or structural similarity

Associated genes (1):
- TUB1 (alpha-tubulin TUB1): implicated, IMP PMID:31574570; ISS based on TUBA1A (Hsa) PMID:31574570
